# Osteoarthritis GSE16464

Organism: Homo sapiens
Source: Enrichr library Disease Signatures from GEO up 2014
Set type: genes differentially expressed in disease samples or models against controls
Resource: http://www.ncbi.nlm.nih.gov/geo/

Genes (300):
USP13, RDH11, EIF4H, LUZP1, TRMT112, MSH6, TLK2, SLK, TEAD1, PAIP2, CCDC14, CREB1, GLYR1, PPP4R2, SMC3, LPIN2, DLD, FMR1, ERI1, SLU7, PPP3CA, HNF1A, CSPP1, SNX7, KDM2A,
UHMK1, RBM4, MYO6, CTBP2, IREB2, BIRC2, ADRB2, CEP76, SELENOS, GNB1, PDCL, RAD21, SLC35A3, PLS3, RNF126, LIN7C, CNOT7, LAMTOR5, ZNF676, GCN1, COPZ1, YIPF2, TSR2, ZNF655, SURF1,
TCEAL9, NLRP5, CBX3, HSPD1, REV1, RBBP5, NCBP3, SSR1, MTF2, SP3, SEC24C, ARF4, DBF4, CALHM4, DYNLL2, ARL13B, UBE2V2, RIC8A, TCERG1, CRK, TMEM134, YWHAQ, CBL, DLGAP4, RO60,
CHSY1, SON, SIRT2, ATAD2, MAGED1, BNIP2, NSFL1C, TIGD7, CEP63, UAP1, ARL5A, RBM15, ARF6, NIPBL, RAB12, JAK2, NORAD, CDC26, PRPS1, RAB11A, PRPF38B, PAPOLA, NUS1, KIFBP, DNAJB7,
TRIM39, DOLPP1, MSN, LIG4, CDC42SE2, PSMG3, SPAST, SRSF1, YME1L1, STK3, TCF4, MYL6, FAM120A, FBXO11, MSI2, CUL5, DPP9, VPS4A, USP8, ZDHHC18, AGPS, GABPA, TPCN2, ZDHHC20, CDK5RAP3,
DNAH12, RPS6KB1, EXOC5, ZNF850, CORO1C, SRPK2, ZNF639, TUBB, SHLD2, ZUP1, MYLK2, HSF2, RPRD1A, SH3PXD2A, MCMBP, RHOA, WAPL, ZFX, UBAP2, SMAP1, FBXO3, NXPE3, KDELR2, UPF3A, GNB4,
WWP1, COQ4, NTMT1, HOOK3, NSF, YRDC, UBE2D2, NEK9, FAM151A, RARS1, PPM1A, YAP1, RABEP1, HMGXB4, ZNF267, YWHAZ, SHOC2, NUP54, KCTD3, ENO4, CDCA4, ETAA1, USF3, ZRANB2, HEATR5A,
GAPVD1, SYAP1, ANKIB1, MFSD8, NUP85, NPTN, SLC25A40, UBE3A, DCN, MAPK1, HP1BP3, ASB16, POLR2C, AP1S2, YY1AP1, CDC50A, SNRPA1, ATP23, HNRNPM, PIGU, MAPK6, HNRNPA3, INTS2, HNRNPR, LINC00673,
PNN, TRIP12, ST3GAL2, TLE3, SRRM1, SNCB, ASCC3, BLOC1S6, HIVEP1, ACBD3, SATL1, DENR, ITGA5, CTDSPL2, TMEM181, KRT8P12, GLI2, SREK1IP1, HYLS1, FBXW4, SLC71A2, PTGES3, APC, EXOC7, TCTN2,
RRBP1, SH3BP5L, GNA11, UBA5, DNAL1, HMGB2, DHX15, PCDH18, PHLPP2, WEE1, TXNRD2, GNE, TAF5L, ACSL3, TNPO1, MSL1, PRRC1, C1orf174, ZBTB44, RB1, PMM1, ARCN1, HPS3, PRPF40A, MARK4,
AREG, RABL6, TPR, MAGED2, SLC1A1, CEP250, PBRM1, MTMR2, MAP3K3, RALBP1, FERMT2, ZNF678, RBM27, MPHOSPH10, EZR, TMEM87A, SUGT1, PRC1, S100PBP, NUDT21, TMOD3, HNRNPH3, ANKRD53, MPHOSPH9, TBP,
RPS24, IFI27L1, AIDA, BIRC6, KAT2A, ZNF83, SNX3, SAR1A, RABL3, POT1, UBR3, CBX5, BUD13, TLK1, ACTR8, ZNF354A, ODF2, CLPP, TIAL1, SNX25, SNAPC3, PDSS1, SACM1L, PABPN1, MORN1

Study: GSE16464
